Protein_NR0B1_20362541
Homo sapiens, Harmonizome dataset ESCAPE Omics Signatures of Genes and Proteins for Stem Cells

Study: PMID:20362541
Set type: PubMedID
Association: gene-PubMedID associations by PubMedID of publication reporting gene signature
Measurement: association by data aggregation

Genes (9):
SALL1, ESRRB, SALL4, SNW1, PRMT1, POU5F1, OGT, RIF1, WDR5
